Organism: Homo sapiens
Source: GeneSigDB
Tissue: Stem Cell
Study organism: Human
Platform: affy_U133Plus2
Source paper: PMID 19946333, Table21

Genes (26):
AATF, AKAP9, CARD10, CD81, DNAJB2, EIF5, FZD7, GADD45B, GP1BB, IGFBP7, LIMK2, MAP4, MAPK1, MCL1, PEA15, PMAIP1, PREPL, PTCH1, SCNN1A, SHISA5, SLC7A5, STK11, VCL, VEGFA, XBP1,
YY1

Signature: StemCell_Lambert09_28genes
Table 2. Genes containing putative p53-binding site whose expression is up- or downregulated by PRIMA-1MET treatment in Saos-2-His273 cells with fold change greater than 1.3 Abbreviation: YY1  Yin Yang 1.
